# negative regulation of mesenchymal cell proliferation

Organism: Homo sapiens
Source: Gene Ontology annotations
Aspect: biological process
Evidence codes: IDA direct assay; IEA electronic annotation; IMP mutant phenotype; ISS sequence or structural similarity

Any process that decreases the frequency, rate or extent of mesenchymal cell proliferation. A mesenchymal cell is a cell that normally gives rise to other cells that are organized as three-dimensional masses, rather than sheets.

Genes annotated directly (4):
- WNT5A (Wnt family member 5A): involved in, IDA PMID:19878652
- ISL1 (ISL LIM homeobox 1): involved in, IEA
- CTNNBIP1 (catenin beta interacting protein 1): involved in, IMP PMID:18977368
- PHF14 (PHD finger protein 14): involved in, ISS

Further genes annotated to more specific terms (2):
- BMP4 (bone morphogenetic protein 4)
- NFIB (nuclear factor I B)

Identifier: GO:0072201
Parent terms: is a negative regulation of cell population proliferation; is a regulation of mesenchymal cell proliferation
Regulates: negatively regulates mesenchymal cell proliferation
Child terms with annotated genes: negative regulation of mesenchymal cell proliferation involved in ureter development (1); negative regulation of mesenchymal cell proliferation involved in lung development (2)
